Disease: Autosomal recessive spastic paraplegia type 64
Species: Homo sapiens
Database: Orphanet rare diseases and associated genes
Description: Autosomal recessive spastic paraplegia type 64 is an extremely rare and complex form of hereditary spastic paraplegia, reported in only 4 patients from 2 families to date, characterized by spastic paraplegia (presenting between the ages of 1 to 4 years with abnormal gait) associated with microcephaly, amyotrophy, cerebellar signs (e.g. dysarthria) aggressiveness, delayed puberty and mild to moderate intellectual disability. SPG64 is due to mutations in the ENTPD1 gene (10q24.1), encoding ectonucleoside triphosphate diphosphohydrolase 1.
Identifier: ORPHA:401810
Parent terms: is a Autosomal recessive complex spastic paraplegia; is a Rare syndromic intellectual disability without multiple congenital anomalies/dysmorphic syndrome

Associated genes (1):
- ENTPD1 (ectonucleoside triphosphate diphosphohydrolase 1): disease-causing germline mutation(s), PMID:24482476
